# mir1303

Organism: Homo sapiens
Source: Harmonizome dataset GeneRIF Biological Term Annotations
Set type: biological term
Association: gene-biological term associations from literature-supported statements describing functions of genes
Measurement: association by literature curation

microRNA 1303. microRNAs (miRNAs) are short (20-24 nt) non-coding RNAs that are involved in post-transcriptional regulation of gene expression in multicellular organisms by affecting both the stability and translation of mRNAs. miRNAs are transcribed by RNA polymerase II as part of capped and polyadenylated primary transcripts (pri-miRNAs) that can be either protein-coding or non-coding. The primary transcript is cleaved by the Drosha ribonuclease III enzyme to produce an approximately 70-nt stem-loop precursor miRNA (pre-miRNA), which is further cleaved by the cytoplasmic Dicer ribonuclease to generate the mature miRNA and antisense miRNA star (miRNA*) products. The mature miRNA is incorporated into a RNA-induced silencing complex (RISC), which recognizes target mRNAs through imperfect base pairing with the miRNA and most commonly results in translational inhibition or destabilization of the target mRNA. The RefSeq represents the predicted microRNA stem-loop. [provided by RefSeq, Sep 2009] (NCBI Entrez Gene Database, 100302284)

Genes (2):
- MIR1303 (microRNA 1303)
- CLDN18 (claudin 18)
